Organism: Homo sapiens
Source: Harmonizome dataset GO Molecular Function Annotations 2015
Set type: molecular function

Genes (12):
CARD11, CASK, DLG1, DLG2, DLG3, DLG4, GUK1, MAGI3, MPP1, MPP2, MPP3, TJP2

Gene set: guanylate kinase activity
Catalysis of the reaction: ATP + GMP = ADP + GDP. (Gene Ontology, GO_0004385)
Link: http://amigo.geneontology.org/amigo/term/GO:0004385
